# succinate metabolic process

Organism: Arabidopsis thaliana
Source: Gene Ontology annotations
Aspect: biological process
Evidence codes: IMP mutant phenotype

The chemical reactions and pathways involving succinate, also known as butanedioate or ethane dicarboxylate, the dianion of succinic acid. Succinate is an important intermediate in metabolism and a component of the TCA cycle.

Genes annotated directly (1):
- POP2 (Pyridoxal phosphate (PLP)-dependent transferases superfamily protein): acts upstream of or within, IMP PMID:23148892

Further genes annotated to more specific terms (1):
ALDH5F1

Identifier: GO:0006105
Synonyms: succinate metabolism
Parent terms: is a dicarboxylic acid metabolic process
Child terms with annotated genes: GABA shunt (2)
